Chlorella vulgaris: curated Gene Ontology annotations
Source: UniProt-GOA
Evidence codes: ISS sequence or structural similarity

5'-3' RNA polymerase activity (molecular function, GO:0034062)
- rpoC1 (DNA-directed RNA polymerase subunit beta'): enables, ISS

GTPase activity (molecular function, GO:0003924)
- TUBA (Tubulin alpha chain): enables, ISS
